Organism: Homo sapiens
Source: MSigDB 2026.2.Hs, GO biological process

Members (18):
UROD, SLCO1B3, SLCO1B7, ABCC2, SLCO1B1, SLCO2B1, UGT1A1, ABCC1, BLVRA, ALB, HMOX2, HMOX1, SLCO1B3-SLCO1B7, AMBP, UGT1A4, BLVRB, GSTA1, FABP1

Gene list: GOBP_TETRAPYRROLE_CATABOLIC_PROCESS
tetrapyrrole catabolic process
Exact source: GO:0033015
